Gene set: LINC00840
Species: Homo sapiens
Database: Enrichr library lncHUB lncRNA Co-Expression
Set type: genes whose expression correlates most with the named gene across public RNA-seq samples
Resource: https://amp.pharm.mssm.edu/lnchub/

Genes (100):
- PLA2G2F (phospholipase A2 group IIF)
- ENGASE (endo-beta-N-acetylglucosaminidase)
- SLC29A3 (solute carrier family 29 member 3)
- ZNF432 (zinc finger protein 432)
- PLEKHN1 (pleckstrin homology domain containing N1)
- GRHL3 (grainyhead like transcription factor 3)
- VGLL1 (vestigial like family member 1)
- RGS21 (regulator of G protein signaling 21)
- BICDL2 (BICD family like cargo adaptor 2)
- ACER2 (alkaline ceramidase 2)
- ZNF211 (zinc finger protein 211)
- PADI3 (peptidyl arginine deiminase 3)
- PPARG (peroxisome proliferator activated receptor gamma)
- ACOXL (acyl-CoA oxidase like)
- ZNF440 (zinc finger protein 440)
- CXCL12 (C-X-C motif chemokine ligand 12)
- PSCA (prostate stem cell antigen)
- OR13A1 (olfactory receptor family 13 subfamily A member 1)
- ZNF823 (zinc finger protein 823)
- MRGPRX2 (MAS related GPR family member X2)
- TBC1D3E (TBC1 domain family member 3E)
- CYP4F22 (cytochrome P450 family 4 subfamily F member 22)
- SH2D6 (SH2 domain containing 6)
- ZNF737 (zinc finger protein 737)
- ATP1A4 (ATPase Na+/K+ transporting subunit alpha 4)
- ENTPD3 (ectonucleoside triphosphate diphosphohydrolase 3)
- SPINK1 (serine peptidase inhibitor Kazal type 1)
- TBC1D3I (TBC1 domain family member 3I)
- ALOX5 (arachidonate 5-lipoxygenase)
- GCNT4 (glucosaminyl (N-acetyl) transferase 4)
- SSH3 (slingshot protein phosphatase 3)
- HTR3E (5-hydroxytryptamine receptor 3E)
- TBC1D3K (TBC1 domain family member 3K)
- KRTAP5-10 (keratin associated protein 5-10)
- BTBD16 (BTB domain containing 16)
- TBC1D3C (TBC1 domain family member 3C)
- ZNF888 (zinc finger protein 888)
- BMX (BMX non-receptor tyrosine kinase)
- CATSPER1 (cation channel sperm associated 1)
- PALM3 (paralemmin 3)
- OR5M11 (olfactory receptor family 5 subfamily M member 11)
- TBC1D3F (TBC1 domain family member 3F)
- S100A4 (S100 calcium binding protein A4)
- SLC20A1 (solute carrier family 20 member 1)
- ZNF626 (zinc finger protein 626)
- MMRN2 (multimerin 2)
- ZNF175 (zinc finger protein 175)
- SNX31 (sorting nexin 31)
- ZNF846 (zinc finger protein 846)
- ZNF44 (zinc finger protein 44)
- PSG9 (pregnancy specific beta-1-glycoprotein 9)
- TNFAIP2 (TNF alpha induced protein 2)
- PDE10A (phosphodiesterase 10A)
- KRT7 (keratin 7)
- ZNF223 (zinc finger protein 223)
- TBC1D3D (TBC1 domain family member 3D)
- ZNF436 (zinc finger protein 436)
- KLRC1 (killer cell lectin like receptor C1)
- PREX2 (phosphatidylinositol-3,4,5-trisphosphate dependent Rac exchange factor 2)
- MGAT1 (alpha-1,3-mannosyl-glycoprotein 2-beta-N-acetylglucosaminyltransferase)
- TBX6 (T-box transcription factor 6)
- BCAT2 (branched chain amino acid transaminase 2)
- ME3 (malic enzyme 3)
- TBC1D3G (TBC1 domain family member 3G)
- SYT8 (synaptotagmin 8)
- TBX2 (T-box transcription factor 2)
- PPFIBP2 (PPFIB scaffold protein 2)
- AMIGO2 (adhesion molecule with Ig like domain 2)
- ZSCAN4 (zinc finger and SCAN domain containing 4)
- TBC1D3 (TBC1 domain family member 3)
- HTR3C (5-hydroxytryptamine receptor 3C)
- ARAP3 (ArfGAP with RhoGAP domain, ankyrin repeat and PH domain 3)
- TBC1D3H (TBC1 domain family member 3H)
- DENND2D (DENN domain containing 2D)
- UPK1A (uroplakin 1A)
- SRC (SRC proto-oncogene, non-receptor tyrosine kinase)
- RGS13 (regulator of G protein signaling 13)
- UPK2 (uroplakin 2)
- OSR1 (odd-skipped related transcription factor 1)
- CDH23 (cadherin related 23)
- TBC1D3B (TBC1 domain family member 3B)
- ADIRF (adipogenesis regulatory factor)
- GSTM4 (glutathione S-transferase mu 4)
- SRPX2 (sushi repeat containing protein X-linked 2)
- TBC1D3L (TBC1 domain family member 3L)
- VSIG2 (V-set and immunoglobulin domain containing 2)
- ABCA10 (ATP binding cassette subfamily A member 10)
- IFITM10 (interferon induced transmembrane protein 10)
- IRAG2 (inositol 1,4,5-triphosphate receptor associated 2)
- SPOCD1 (SPOC domain containing 1)
- SNCG (synuclein gamma)
- ACSM6 (acyl-CoA synthetase medium chain family member 6)
- KRTAP5-9 (keratin associated protein 5-9)
- TNFRSF21 (TNF receptor superfamily member 21)
- CYP4B1 (cytochrome P450 family 4 subfamily B member 1)
- ZNF662 (zinc finger protein 662)
- ASCC2 (activating signal cointegrator 1 complex subunit 2)
- TMC7 (transmembrane channel like 7)
- NADSYN1 (NAD synthetase 1)
- TRAK1 (trafficking kinesin protein 1)
